Organism: Arabidopsis thaliana
Source: Gene Ontology annotations
Aspect: biological process
Evidence codes: IBA biological aspect of ancestor; IEA electronic annotation; IGI genetic interaction; IMP mutant phenotype

Genes annotated directly (52):
- ABCB4 (ATP binding cassette subfamily B4): acts upstream of or within, IMP PMID:18156217
- ACT1 (actin 1): acts upstream of or within, IMP PMID:12481103 | involved in, IEA
- ACT2 (actin 2): acts upstream of or within, IMP PMID:12481103 | involved in, IEA
- ACT7 (actin 7): acts upstream of or within, IMP PMID:19304937 | involved in, IEA
- AGP14 (arabinogalactan protein 14): acts upstream of or within, IMP PMID:21248074
- AL6 (alfin-like 6): acts upstream of or within, IMP PMID:23432399
- ARAC5 (RAC-like GTP binding protein 5): involved in, IMP PMID:30770391
- AT1G01910 (P-loop containing nucleoside triphosphate hydrolases superfamily protein): acts upstream of or within, IMP PMID:28096354
- AT1G24620 (EF hand calcium-binding protein family): acts upstream of or within, IMP PMID:21248074
- AT3G01730 (uncharacterized protein): acts upstream of or within, IMP PMID:21248074
- AT3G43960 (Cysteine proteinases superfamily protein): acts upstream of or within, IMP PMID:21248074
- AT3G56930 (DHHC-type zinc finger family protein): acts upstream of or within, IMP PMID:28107768
- AT4G16444 (tail-anchored protein insertion receptor WRB-like protein): acts upstream of or within, IMP PMID:28096354
- AT5G41950 (Tetratricopeptide repeat (TPR)-like superfamily protein): acts upstream of or within, IMP PMID:26941089
- AT5G51310 (2-oxoglutarate (2OG) and Fe(II)-dependent oxygenase superfamily protein): acts upstream of or within, IMP PMID:21248074
- AT5G63220 (golgi-to-ER traffic-like protein): acts upstream of or within, IMP PMID:28096354
- ATCSLB05 (Cellulose synthase family protein): acts upstream of or within, IMP PMID:21248074
- COW1 (Sec14p-like phosphatidylinositol transfer family protein): involved in, IMP PMID:23456248
- CSLD2 (cellulose-synthase like D2): acts upstream of or within, IMP PMID:18768911
- DFB (DHFS-FPGS homolog B): acts upstream of or within, IMP PMID:21233333
- EMB3011 (RNA helicase family protein): acts upstream of or within, IGI with AXR3 PMID:25384462
- EXPA7 (expansin A7): acts upstream of or within, IMP PMID:21359675 | involved in, IBA
- IBR1 (indole-3-butyric acid response 1): acts upstream of or within, IMP PMID:20562230
- IBR10 (indole-3-butyric acid response 10): acts upstream of or within, IMP PMID:20562230
- IBR3 (acyl-CoA dehydrogenase-like protein): acts upstream of or within, IMP PMID:20562230
- KT1: acts upstream of or within, IMP PMID:12554721
- LRL1 (LJRHL1-like 1): acts upstream of or within, IGI with GL2 PMID:26486447
- LRL2 (LJRHL1-like 2): acts upstream of or within, IGI with GL2 PMID:26486447
- maMYB (Duplicated homeodomain-like superfamily protein): acts upstream of or within, IMP PMID:21477080
- MOP10 (Pollen Ole e 1 allergen and extensin family protein): acts upstream of or within, IMP PMID:25147272
- MYA2 (myosin 2): acts upstream of or within, IMP PMID:18178669 | involved in, IBA
- NRAMP2 (NRAMP metal ion transporter 2): acts upstream of or within, IGI with NRAMP1 PMID:28913895
- PID (Protein kinase superfamily protein): acts upstream of or within, IMP PMID:16731587
- PIN3 (Auxin efflux carrier family protein): acts upstream of or within, IMP PMID:16731587
- PIN6 (Auxin efflux carrier family protein): involved in, IMP PMID:23922907; IBA
- PIP2;4 (plasma membrane intrinsic protein 2;4): acts upstream of or within, IMP PMID:21248074
- PIP5K3 (1-phosphatidylinositol-4-phosphate 5-kinase 3): acts upstream of or within, IMP PMID:18178770
- RAC3 (RAC-like 3): involved in, IMP PMID:30770391
- RHS8: acts upstream of or within, IMP PMID:23175743
- RLP48 (receptor like protein 48): involved in, IMP PMID:25781967
- ROP2 (RHO-related protein from plants 2): involved in, IMP PMID:30770391
- ROPGEF4 (RHO guanyl-nucleotide exchange factor 4): acts upstream of or within, IMP PMID:21248074
- RPN10 (regulatory particle non-ATPase 10): acts upstream of or within, IMP PMID:12671091
- RSH2: involved in, IMP PMID:19448035
- UBP14 (ubiquitin-specific protease 14): acts upstream of or within, IMP PMID:19969521
- VLN4 (villin 4): acts upstream of or within, IMP PMID:21275995
- XIB (myosin XI B): acts upstream of or within, IGI with MYA2 PMID:19060218 | involved in, IBA
- XIG (myosin-like protein XIG): involved in, IBA
- XIH (Myosin family protein with Dil domain-containing protein): involved in, IBA
- XIK (myosin family protein with Dil): acts upstream of or within, IMP PMID:24116145
- XXT5 (xyloglucan xylosyltransferase 5): acts upstream of or within, IMP PMID:18557833
- ZFP5 (zinc finger protein 5): involved in, IMP PMID:22762888

Genes annotated directly: involved in, IEA (7):
- ACT11 (actin-11)
- ACT12 (actin-12)
- ACT3 (actin 3)
- ACT4 (actin 4)
- ACT8 (actin 8)
- AT2G42100 (Actin-like ATPase superfamily protein)
- AT2G42170 (Actin family protein)

Further genes annotated to more specific terms (25):
AT1G76880, AGD1, RHD6, HAM3, MAP18, AT2G01060, TCTP, AT1G48550, MRH2, HAM1, GCP2, RHD4, TOPP8, TOPP9, CIPK13, HAM2, AtHB23, CIPK18, PI-4KBETA1, HB16, AT2G41970, TUBG1, SHV2, PI-4KBETA2, AT5G49680

GO term: root hair elongation
The process in which the root hair grows longer.
Identifier: GO:0048767
Parent terms: is a developmental cell growth; is a developmental growth involved in morphogenesis; part of root hair cell development
Child terms with annotated genes: root hair cell tip growth (31)
